Organism: Homo sapiens
Source: TransmiR v3, ChIP-seq

Level 1: binding at a predicted promoter (107):
- hsa-mir-101-2
- hsa-mir-106b
- hsa-mir-107
- hsa-mir-11401
- hsa-mir-1180
- hsa-mir-1199
- hsa-mir-12114
- hsa-mir-12128
- hsa-mir-12136
- hsa-mir-1229
- hsa-mir-1234
- hsa-mir-1256
- hsa-mir-1284
- hsa-mir-1289-1
- hsa-mir-129-2
- hsa-mir-1301
- hsa-mir-1302-10
- hsa-mir-1302-3
- hsa-mir-1343
- hsa-mir-146a
- hsa-mir-153-2
- hsa-mir-1538
- hsa-mir-185
- hsa-mir-25
- hsa-mir-26a-2
- hsa-mir-26b
- hsa-mir-3064
- hsa-mir-3122
- hsa-mir-3132
- hsa-mir-3142
- hsa-mir-3145
- hsa-mir-3150b
- hsa-mir-3193
- hsa-mir-3661
- hsa-mir-3680-2
- hsa-mir-3921
- hsa-mir-3940
- hsa-mir-4437
- hsa-mir-4479
- hsa-mir-4505
- hsa-mir-4522
- hsa-mir-455
- hsa-mir-4633
- hsa-mir-4660
- hsa-mir-4672
- hsa-mir-4677
- hsa-mir-4687
- hsa-mir-4706
- hsa-mir-4726
- hsa-mir-4728
- hsa-mir-4734
- hsa-mir-4748
- hsa-mir-4751
- hsa-mir-4761
- hsa-mir-4784
- hsa-mir-4785
- hsa-mir-4793
- hsa-mir-4796
- hsa-mir-5004
- hsa-mir-5047
- hsa-mir-5088
- hsa-mir-5093
- hsa-mir-548al
- hsa-mir-548e
- hsa-mir-564
- hsa-mir-568
- hsa-mir-5696
- hsa-mir-5707
- hsa-mir-5787
- hsa-mir-595
- hsa-mir-606
- hsa-mir-608
- hsa-mir-6080
- hsa-mir-612
- hsa-mir-6129
- hsa-mir-626
- hsa-mir-638
- hsa-mir-639
- hsa-mir-6505
- hsa-mir-6513
- hsa-mir-6529
- hsa-mir-670
- hsa-mir-6721
- hsa-mir-6737
- hsa-mir-6740
- hsa-mir-6744
- hsa-mir-6751
- hsa-mir-6753
- hsa-mir-6772
- hsa-mir-6775
- hsa-mir-6784
- hsa-mir-6787
- hsa-mir-6793
- hsa-mir-6796
- hsa-mir-6821
- hsa-mir-6823
- hsa-mir-6859-2
- hsa-mir-7-3
- hsa-mir-7161
- hsa-mir-7703
- hsa-mir-8075
- hsa-mir-8089
- hsa-mir-885
- hsa-mir-93
- hsa-mir-943
- hsa-mir-9898
- hsa-mir-9986

Level 2: binding at a promoter supported by high-throughput data (157):
hsa-mir-103a-1, hsa-mir-1236, hsa-mir-1254-1, hsa-mir-1273d, hsa-mir-1278, hsa-mir-1287, hsa-mir-1290, hsa-mir-1292, hsa-mir-1296, hsa-mir-1302-4, hsa-mir-1303, hsa-mir-130b, hsa-mir-1539, hsa-mir-1908, hsa-mir-1914, hsa-mir-21, hsa-mir-2116, hsa-mir-2277, hsa-mir-2909, hsa-mir-301a, hsa-mir-301b, hsa-mir-30b, hsa-mir-30c-1, hsa-mir-30d, hsa-mir-30e,
hsa-mir-3115, hsa-mir-3121, hsa-mir-3128, hsa-mir-3130-2, hsa-mir-3133, hsa-mir-3140, hsa-mir-3144, hsa-mir-3150a, hsa-mir-3157, hsa-mir-3163, hsa-mir-3165, hsa-mir-3181, hsa-mir-3192, hsa-mir-33a, hsa-mir-3651, hsa-mir-3652, hsa-mir-3655, hsa-mir-3662, hsa-mir-3679, hsa-mir-3680-1, hsa-mir-375, hsa-mir-378j, hsa-mir-4263, hsa-mir-4306, hsa-mir-4315-2,
hsa-mir-4434, hsa-mir-4435-1, hsa-mir-4438, hsa-mir-4448, hsa-mir-4451, hsa-mir-4453, hsa-mir-4470, hsa-mir-4485, hsa-mir-4503, hsa-mir-4504, hsa-mir-4506, hsa-mir-4515, hsa-mir-454, hsa-mir-4642, hsa-mir-4644, hsa-mir-4646, hsa-mir-4695, hsa-mir-4707, hsa-mir-4720, hsa-mir-4721, hsa-mir-4723, hsa-mir-4727, hsa-mir-4730, hsa-mir-4744, hsa-mir-4765,
hsa-mir-4771-2, hsa-mir-4775, hsa-mir-4779, hsa-mir-4800, hsa-mir-4804, hsa-mir-499a, hsa-mir-5000, hsa-mir-5001, hsa-mir-5006, hsa-mir-5009, hsa-mir-5089, hsa-mir-5094, hsa-mir-544b, hsa-mir-548a-3, hsa-mir-548d-1, hsa-mir-548o-2, hsa-mir-558, hsa-mir-562, hsa-mir-5687, hsa-mir-5697, hsa-mir-5706, hsa-mir-578, hsa-mir-586, hsa-mir-588, hsa-mir-591,
hsa-mir-6125, hsa-mir-624, hsa-mir-625, hsa-mir-628, hsa-mir-630, hsa-mir-632, hsa-mir-636, hsa-mir-647, hsa-mir-648, hsa-mir-6512, hsa-mir-6516, hsa-mir-6729, hsa-mir-6735, hsa-mir-6741, hsa-mir-6749, hsa-mir-6750, hsa-mir-6758, hsa-mir-6759, hsa-mir-6766, hsa-mir-6778, hsa-mir-6780a, hsa-mir-6780b, hsa-mir-6781, hsa-mir-6802, hsa-mir-6803,
hsa-mir-6804, hsa-mir-6809, hsa-mir-6810, hsa-mir-6812, hsa-mir-6816, hsa-mir-6824, hsa-mir-6832, hsa-mir-6833, hsa-mir-6839, hsa-mir-6840, hsa-mir-6848, hsa-mir-6849, hsa-mir-6852, hsa-mir-6853, hsa-mir-6854, hsa-mir-6859-3, hsa-mir-6862-2, hsa-mir-6864, hsa-mir-6865, hsa-mir-6866, hsa-mir-6877, hsa-mir-6878, hsa-mir-6879, hsa-mir-7106, hsa-mir-7111,
hsa-mir-761, hsa-mir-762, hsa-mir-7851, hsa-mir-8077, hsa-mir-877, hsa-mir-933, hsa-mir-939

Transcription factor: PHF21A (PHD finger protein 21A)
